# decreased histone H3-K9 dimethylation at centromere outer repeat during vegetative growth

Organism: Schizosaccharomyces pombe
Source: PomBase single-locus phenotype annotations

A cellular process phenotype observed in the vegetative growth phase of the life cycle in which the dimethylation of lysine at position 9 of histone H3 in centromere outer repeat regions occurs to a lower extent than normal.

Genes whose perturbation gives this phenotype (31):
- lsd2 (histone demethylase SWIRM2): lsd2-deltaC (partial_amino_acid_deletion, Knockdown, Chromatin immunoprecipitation experiment) PMID:32295063
- rpb1 (DNA-directed RNA polymerase II subunit Rpb1): rpb1-CTD-S7A(r5-r29) (amino_acid_mutation, Not assayed or wild type, Chromatin immunoprecipitation experiment) PMID:30652128
- cid16 (poly(A) polymerase Cid16): cid16delta (deletion, Chromatin immunoprecipitation experiment) PMID:28541282
- sgf73 (SAGA complex deubiquitinating submodule subunit Sgf73): sgf73delta (deletion, Chromatin immunoprecipitation experiment) PMID:26443059
- set3 (putative histone H3 lysine methyltransferase Set3): set3delta (deletion, Chromatin immunoprecipitation experiment) PMID:27538348
- chp1 (heterochromatin (HP1) family chromodomain protein Chp1): chp1delta (deletion, Chromatin immunoprecipitation experiment) PMID:20178743; chp1-W44A (amino_acid_mutation, Not assayed or wild type, Chromatin immunoprecipitation experiment) PMID:22727667
- rdp1 (RNA-directed RNA polymerase (RDRC) Rdp1): rdp1delta (deletion, Chromatin immunoprecipitation experiment) PMID:20178743
- SPOM_SPAC4H3.06 (uncharacterized protein): rss1delta (deletion, Chromatin immunoprecipitation experiment) PMID:38048463
- cul4 (CLRC complex subunit, cullin 4): cul4-1 (fusion_or_chimera, Not assayed or wild type, Chromatin immunoprecipitation experiment) PMID:16127433
- ago1 (argonaute): ago1-3A (amino_acid_mutation, Not assayed or wild type, Chromatin immunoprecipitation experiment) PMID:20178743; ago1-D580A (amino_acid_mutation, Not assayed or wild type, Chromatin immunoprecipitation experiment) PMID:17310250; ago1-D580A (amino_acid_mutation, Not assayed or wild type, Chromatin immunoprecipitation experiment) PMID:16931764; 5 more
- arb1 (argonaute inhibitor protein 1): arb1delta (deletion, Chromatin immunoprecipitation experiment) PMID:20178743; arb1delta (deletion, Chromatin immunoprecipitation experiment) PMID:17310250
- dcr1 (dicer): dcr1delta (deletion, Chromatin immunoprecipitation experiment) PMID:20178743; dcr1delta (deletion, Chromatin immunoprecipitation experiment) PMID:25543137; dcr1delta (deletion, Chromatin immunoprecipitation experiment) PMID:27334362; 6 more
- tas3 (RITS complex subunit 3): tas3-L479E (amino_acid_mutation, Not assayed or wild type, Chromatin immunoprecipitation experiment) PMID:26438724; tas3delta (deletion, Chromatin immunoprecipitation experiment) PMID:20178743
- cid14 (TRAMP complex poly(A) polymerase subunit Cid14): cid14delta (deletion, Chromatin immunoprecipitation experiment) PMID:28541282; cid14delta (deletion, Chromatin immunoprecipitation experiment) PMID:30652128
- prp16 (ATP-dependent RNA helicase Prp16): prp16-2 (partial_amino_acid_deletion, Not assayed or wild type, Chromatin immunoprecipitation experiment) PMID:28231281
- hsp104 (heat shock protein Hsp104): hsp104delta (deletion, Chromatin immunoprecipitation experiment) PMID:25543137
- arb2 (argonaute binding protein 2): arb2delta (deletion, Chromatin immunoprecipitation experiment) PMID:20178743
- clr4 (histone lysine H3-K9 methyltransferase (Suv39) Clr4): clr4-IDR-Mut3 (amino_acid_mutation, Not assayed or wild type, Chromatin immunoprecipitation experiment) PMID:40923761; clr4-IDR-Mut2 (amino_acid_mutation, Not assayed or wild type, Chromatin immunoprecipitation experiment) PMID:40923761; clr4-IDR-Mut1 (amino_acid_mutation, Not assayed or wild type, Chromatin immunoprecipitation experiment) PMID:40923761; 5 more
- rpb2 (DNA-directed RNA polymerase II subunit Rpb2): rpb2-m203 (amino_acid_mutation, Not assayed or wild type, Chromatin immunoprecipitation experiment) PMID:15947136
- rrp6 (exosome 3'-5' exoribonuclease subunit Rrp6): rrp6delta (deletion, Chromatin immunoprecipitation experiment) PMID:17450151
- lsd1 (histone demethylase SWIRM1): lsd1-deltaHMG (partial_amino_acid_deletion, Knockdown, Chromatin immunoprecipitation experiment) PMID:32295063; lsd1delta (deletion, Chromatin immunoprecipitation experiment) PMID:17434129
- mas5 (DNAJ domain-containing protein Mas5): mas5delta (deletion, Chromatin immunoprecipitation experiment) PMID:29866182
- spt6 (transcription elongation factor Spt6): spt6delta (deletion, Chromatin immunoprecipitation experiment) PMID:23851719; spt6-K20 (partial_amino_acid_deletion, Not assayed or wild type, Chromatin immunoprecipitation experiment) PMID:23851719
- tls1 (splicing factor Tls1): tls1delta (deletion, Chromatin immunoprecipitation experiment) PMID:25245948
- pir2 (C2H2-type zinc finger domain-containing protein): pir2+ (wild_type, Knockdown, Chromatin immunoprecipitation experiment) PMID:24713849
- lem2 (LEM domain nuclear inner membrane protein Heh1/Lem2): lem2delta (deletion, Co-immunoprecipitation experiment) PMID:26744419; lem2delta (deletion, Chromatin immunoprecipitation experiment) PMID:27334362
- ers1 (RNA-silencing factor Ers1): ers1delta (deletion, reporter gene assay) PMID:18658154
- dsh1 (protein dsh1): dsh1delta276-295 (partial_amino_acid_deletion, Not assayed or wild type, Chromatin immunoprecipitation experiment) PMID:22895252; dsh1delta (deletion, Co-immunoprecipitation experiment) PMID:26744419; dsh1delta (deletion, Chromatin immunoprecipitation experiment) PMID:22895252
- hht3 (histone H3 h3.3): hht3-K9M (amino_acid_mutation, Not assayed or wild type, Chromatin immunoprecipitation experiment) PMID:27648579
- hsp90 (Hsp90 chaperone): hsp90-A4 (amino_acid_mutation, Not assayed or wild type, Chromatin immunoprecipitation experiment) PMID:29866182
- stc1 (CLRC complex-Argonaute linker protein Stc1): stc1delta (deletion, Chromatin immunoprecipitation experiment) PMID:20211136; stc1delta (deletion, Chromatin immunoprecipitation experiment) PMID:23613586; stc1-deltaZF2 (partial_amino_acid_deletion, Not assayed or wild type, Chromatin immunoprecipitation experiment) PMID:23613586; 1 more

Identifier: FYPO:0000888
Synonyms: decreased histone H3 K9 dimethylation at centromere outer repeat during vegetative growth; decreased histone H3-K9 dimethylation at centromere otr during vegetative growth; decreased histone H3-K9 dimethylation at centromeric outer repeat region during vegetative growth; decreased histone H3K9 dimethylation at centromere outer repeat during vegetative growth; decreased histone H3K9me2 at centromere outer repeat during vegetative growth; decreased histone lysine H3 K9 dimethylation at centromere outer repeat during vegetative growth
Parent terms: is a decreased histone H3-K9 dimethylation at centromere during vegetative growth; is a abnormal histone H3-K9 dimethylation at centromere outer repeat during vegetative growth
